Organism: Homo sapiens
Source: ChEA3 tissue library, hematopoietic
Content: genes co-expressed with the factor in samples of this tissue

Co-expressed genes (300):
SIGLEC31P, ZNF607, AC104978.1, NUS1P2, ZNF559-ZNF177, RP11-49P4.7, MAP3K7, LL0XNC01-116E7.4, GTF2I, RBM18, PABPC1P13, ACTR3P2, ZFP69B, TBC1D25, NUS1P1, ZCCHC14, FARP2, TK2, ZNF460, ZNF248, KRT8P27, RP11-320L11.2, C6, GDF7, MTRNR2L8,
RP11-707G14.8, ARHGAP35, HSP90B1, SPAM1, CXCL17, TXNDC5, IGLV2-11, PORCN, IGLV2-14, CANX, TASL, PARM1, SCNN1B, RP11-14C10.2, IGLL5, RP11-176H8.3, SEC61A1, CDH9, AMPD1, GANAB, IGLC1, TNFRSF17, HNRNPUL2-BSCL2, PRSS44P, IGKV3OR2-268,
TRAM2, ATP1A1, EEIG2, IGHV3-63, IGHV3-33, UGT2B17, BLOC1S5-TXNDC5, HNRNPUL1, RAB11FIP5, IGKV3D-7, NLRP7, IGHGP, IGHG2, IGLV4-60, IGHV3-48, IGHV3-15, IGHV1-67, AC136616.2, TAF15, CTC-435M10.3, IGKV2OR22-4, ABHD2, MYL2, NFE2L1, IGLC7,
IGHV3-49, HNRNPUL2, CH17-212P11.4, ATP2A2, IGHV2-26, TPM4, RP11-295P22.2, IGLV3-10, IGLV5-45, IGHV2-5, HUWE1, IGKV2OR2-1, IGLV2-34, IGHV1OR15-2, IGHV3-52, RP3-468K18.6, RPL22, ATN1, IGHV3OR16-9, IGHG4, UBE2QL1, IGLC6, IGHV3-30, IGHV3-23, IGHV3-75,
DYNC1H1, IGHV3-35, ZNF750, IGHG3, RPL7AP14, IGLV2-8, IGKV1D-33, REPIN1, AC233755.2, IGLV3-25, GPRC5D, IGKV1-6, IGLV2-28, IGHV3-43, IGKV3D-11, PDIA3P1, IGLV6-57, MLEC, ATXN2L, CH17-224D4.1, IGHV3-74, IGLV1-50, SLC8A1, IGHV3-16, FBXO10,
IGHV3-7, HDLBP, IGHV3OR16-8, IGHV1-69, IGLV1-44, POM121, IGHV3-38, MTRNR2L6, IGHV1-18, IGKV3D-20, IGHV3-20, RP11-812E19.14, AC009286.1, IGHG1, IGLV5-48, AC141272.1, IGKV2D-28, IGLV3-27, SRRM2, IGKV3D-15, DERL3, IGHV6-1, IGKV1OR2-108, CSDE1, IFNA20P,
IGKV1-17, IGKV1-12, IGHV3OR16-15, IGLV2-23, IGLV1-62, SND1, IGKV4-1, IGHV3-11, SRCAP, CH17-60O17.7, IGHV1-46, IGKV2D-29, IGLV1-51, IGLV1-36, IGHV3-21, IGKV1-5, IGKV1-9, DENND11, YWHAG, IGLV3-21, IGHV3-73, PDIA4, IGKV3-20, IGKV1-27, IFNA11P,
IGLV3-16, IGHV1-24, ANP32A, IGKV3-7, IGHV3-72, IGHV3OR15-7, RP11-256K9.1, IGKV2-30, IGHV3-25, IGLVI-63, IGLV1-40, IGHV3-60, IGHV4-59, IGHV3-62, IGHV1OR15-9, IST1, IGHV3-6, HNRNPA2B1, SEPTIN10, IGKV3-15, IGHV4-61, PALM2AKAP2, IGLV2-5, RCN1, LNPK,
IGHV3-47, IGKC, IGHV3OR16-16, IGKV1-16, SELENON, IGHV1-2, IGKV1-39, ZNF664, RAB7A, IGLCOR22-1, YBX1, EIF4G2, CNOT3, OR4C6, FNDC3CP, CCNI, B3GALT6, IGKV1D-8, IGKV3-11, CCDC110, ACTR2, PHF2, RPS7P6, HNRNPA1P68, IGKV1OR22-1,
RUNX1, IGKV1D-39, IGKV1D-37, HNRNPA3, IGKV2D-40, ATG4B, IGKV1D-16, RP11-258C19.4, IGKV2-40, SDC1, CBFA2T3, IGHV4-39, ZNF747, GNAS, FBXL13, CCDC6, IGHV7-34-1, IGLV4-69, IGLV7-43, IGHV5-51, IGHV2-70, ESYT2, IGLV2-33, IGHV4-34, CLPTM1,
RP11-98D18.7, AC096579.13, IGLV1-47, IGHV3-53, LMAN1, IGHV3OR16-13, IGKV1D-43, CLCF1, IGHV3-36, IGKV2-24, IGKV1D-17, ARCN1, POLR2A, RP11-294C11.2, CAPNS1, IGLV3-1, IGLC2, XRN1, IGKV1OR-2, DDX17, PRR12, APP, HYOU1, BMP6, POM121C,
XBP1, IGKV1OR2-118, FBL, IGKV2OR2-8, GRHL3, PDCL3P1, IGHV4-28, GTF2A1, IGKV2OR2-2, IGHV3-42, IGLV3-29, IGKV2D-18, PDIA3, MRPS6P2, IGHV1OR16-1, GIMAP3P, ARF3, RP11-812E19.9, RPL6, IGHA2, ACTN4, IGLV2-18, CYP2G1P, IGLC4, IGKV1D-42

Transcription factor: CREB3L2 (cAMP responsive element binding protein 3 like 2)
